Gene list: Cartilage-hair hypoplasia
Species: Homo sapiens
Database: Enrichr library DisGeNET
Set type: genes associated with a disease
Resource: https://www.disgenet.org

Genes (27):
- ABCC1 (ATP binding cassette subfamily C member 1 (ABCC1 blood group))
- ANOS1 (anosmin 1)
- CHD7 (chromodomain helicase DNA binding protein 7)
- DUSP6 (dual specificity phosphatase 6)
- EBP (EBP cholestenol delta-isomerase)
- FGF17 (fibroblast growth factor 17)
- FGF8 (fibroblast growth factor 8)
- FGFR1 (fibroblast growth factor receptor 1)
- FLRT3 (fibronectin leucine rich transmembrane protein 3)
- GH1 (growth hormone 1)
- GNRH1 (gonadotropin releasing hormone 1)
- GNRHR (gonadotropin releasing hormone receptor)
- HS6ST1 (heparan sulfate 6-O-sulfotransferase 1)
- IL17RD (interleukin 17 receptor D)
- MARCKSL1 (MARCKS like 1)
- NME1 (NME/NM23 nucleoside diphosphate kinase 1)
- NR3C2 (nuclear receptor subfamily 3 group C member 2)
- POP5 (POP5 ribonuclease P/MRP subunit)
- POP7 (POP7 ribonuclease P/MRP subunit)
- RMRP (RNA component of mitochondrial RNA processing endoribonuclease)
- RPP25 (ribonuclease P/MRP subunit p25)
- SOX4 (SRY-box transcription factor 4)
- SPRY2 (sprouty RTK signaling antagonist 2)
- SPRY4 (sprouty RTK signaling antagonist 4)
- TAC3 (tachykinin precursor 3)
- TACR3 (tachykinin receptor 3)
- WLS (Wnt ligand secretion mediator)
